# TACRINE

Organism: Homo sapiens
Source: DGIdb

Targets (6):
- ACHE (acetylcholinesterase (Yt blood group)): inhibitor; DTC, GuideToPharmacology, TEND, TTD, TdgClinicalTrial
- ALOX15 (arachidonate 15-lipoxygenase): DTC
- BCHE (butyrylcholinesterase): inhibitor; GuideToPharmacology
- CYP1A2 (cytochrome P450 family 1 subfamily A member 2): DTC
- CYP2D6 (cytochrome P450 family 2 subfamily D member 6 (gene/pseudogene)): DTC
- CYP3A4 (cytochrome P450 family 3 subfamily A member 4): DTC
